Organism: Homo sapiens
Source: Enrichr library GO Biological Process 2026
Set type: genes annotated to a Gene Ontology biological process
Resource: http://www.geneontology.org/

Genes (36):
AP2M1, ARHGAP35, ARHGAP5, ATP13A2, BLOC1S1, BLOC1S2, BORCS5, BORCS6, BORCS7, BORCS8, DNAJC16, DNM1, EPS8, HP1BP3, KCNK6, KXD1, LAMTOR4, LAMTOR5, MSN, MTOR, MTPN, MYO3A, MYO3B, NEB, NHERF1,
PEX11A, PEX11B, PEX11G, PICALM, RAB22A, RAB3B, RAP1GAP2, RARG, RIN3, RPTOR, SNAPIN

Gene set: Regulation of Cellular Component Size (GO:0032535)
